Organism: Homo sapiens
Source: DSigDB
Evidence: ChEMBL activity

Targets (8):
- CYP3A4 (cytochrome P450 family 3 subfamily A member 4): Potency 15848.9 nM
- MAPT (microtubule associated protein tau): Potency 12589.3 nM
- CYP1A2 (cytochrome P450 family 1 subfamily A member 2): AC50 79.43 nM
- CYP2D6 (cytochrome P450 family 2 subfamily D member 6 (gene/pseudogene)): Potency 10000.0 nM; AC50 10000.0 nM; Potency 15848.9 nM
- CYP2C9 (cytochrome P450 family 2 subfamily C member 9): Potency 15848.9 nM
- HIF1A (hypoxia inducible factor 1 subunit alpha): Potency 1584.9 nM
- HSD17B10 (hydroxysteroid 17-beta dehydrogenase 10): Potency 15848.9 nM
- HPGD (15-hydroxyprostaglandin dehydrogenase): Potency 28183.8 nM

Compound: kaempferol
